CORUM
Organism: Homo sapiens
Source: Enrichr
Each entry lists subunits of a protein complex or assembly.

## WCRF complex (human)
Genes: BAZ1A, SMARCA5

## WICH complex (human)
Genes: BAZ1B, SMARCA5

## WIP-WASp-actin-myosin-IIa complex (human)
Genes: ACTA2, MYL12A, MYL6, WIPF1, MYH9, WAS

## WNK1-OSR1 complex (human)
Genes: OXSR1, LOC100132369

## WNK1-SPAk complex (human)
Genes: STK39, LOC100132369

## WRN-Ku70-Ku80-PARP1 complex (human)
Genes: XRCC5, XRCC6, LOC652522, PARP1

## WRN-TRF2 complex (human)
Genes: LOC652522, TERF2

## Wave-2 complex (human)
Genes: CYFIP1, ABI1, NCKAP1, BRK1, WASF2

## XFIM complex (human)
Genes: GTF2I, KDM1A, ZMYM3, HDAC1, HDAC2

## XPA-ERCC1-ERCC4 complex (human)
Genes: ERCC1, ERCC4, XPA

## XRCC1-LIG3-PNK-TDP1 complex (human)
Genes: PNKP, TDP1, XRCC1, LIG3

## Y14-Magoh complex (human)
Genes: MAGOH, RBM8A

## YWHAQ-CALM1-CABIN1 complex (human)
Genes: CABIN1, YWHAQ, CALM1

## YY1-MDM2-p53 complex (human)
Genes: YY1, TP53, MDM2

## YY1-Notch1 complex (human)
Genes: YY1, NOTCH1

## YY1-Notch1-RBP-Jkappa complex (human)
Genes: YY1, NOTCH1, RBPJ

## ZNF198-PML complex (human)
Genes: ZMYM2, PML

## ZNF198-SUMO1 complex (human)
Genes: ZMYM2, SUMO1

## ZO1-(beta)cadherin-(VE)cadherin-VEGFR2 complex (human)
Genes: TJP1, CDH5, CTNNB1, KDR

## beta(1)-AR receptosome (ADRB1-SAP97-AKAP79-PRKAR2A) (human)
Genes: DLG1, PRKAR2A, ADRB1, AKAP5

## cMYC-ATPase-helicase complex (human)
Genes: RUVBL1, TRRAP, ACTL6A, MYC, RUVBL2

## eRF1-eRF3-GTP-Mg(2+) complex (human)
Genes: ETF1, GSPT2, GSPT1

## gp78-p97/VCP-DERL1 complex (human)
Genes: VCP, AMFR, DERL1

## hASC-1 complex (human)
Genes: ASCC1, ASCC2, TRIP4, ASCC3

## hNURF complex (human)
Genes: BPTF, SMARCA1, RBBP4, RBBP7

## hRAD51C-hXRCC3 complex (human)
Genes: RAD51, XRCC2

## hSIR2-p53 complex (human)
Genes: SIRT1, TP53

## hs4 enhancer complex (faster migrating complex) (human)
Genes: RELA, YY1, POU2F1, POU2F2, NFKB1

## hs4 enhancer complex (slow migrating complex) (human)
Genes: YY1, RELB

## mTOR-RAPTOR complex (human)
Genes: RPTOR, MLST8, MTOR

## mTOR-signaling complex (mTOR/FRAP1, RAPTOR) (human)
Genes: RPTOR, MTOR

## mTORC2 complex (mTOR/FRAP1, LST8, mAVO3/RICTOR) (human)
Genes: MLST8, RICTOR, MTOR

## mTORC2 complex (mTOR/FRAP1, LST8, mAVO3/RICTOR, SIN1) (human)
Genes: MAPKAP1, MLST8, RICTOR, MTOR

## p130Cas-ER-alpha-cSrc-kinase- PI3-kinase p85-subunit complex (human)
Genes: SRC, PIK3R1, ESR1, BCAR1

## p14-Mp1-ERK2 complex (human)
Genes: LAMTOR2, LAMTOR3, MAPK1

## p14-Mp1-MEK1 complex (human)
Genes: LAMTOR2, LAMTOR3, MAP2K1

## p21(ras)GAP-Fyn-Lyn-Yes complex, thrombin stimulated (human)
Genes: YES1, LYN, RASA1, FYN

## p23 protein complex (human)
Genes: HNRNPA2B1, PTGES3, AHRR

## p27-cyclinE-CDK2 complex (human)
Genes: CDKN1B, CCNE1, CDK2

## p27-cyclinE-Cdk2 - Ubiquitin E3 ligase (SKP1A, SKP2, CUL1, CKS1B, RBX1) complex (human)
Genes: CDKN1B, CCNE1, CKS1B, CDK2, CUL1, SKP1, RBX1, SKP2

